# meiotic spindle defective early emb WBPhenotype:0001343

Organism: Caenorhabditis elegans
Source: WormEnrichr library RNAi Phenotypes WormBase 2018
Set type: genes associated with a phenotype

Genes (10):
kca-1, cdc-25.1, cdc-48.1, dhc-1, Y110A7A.9, K06A5.2, car-1, air-2, bir-1, cdc-48.2
